Organism: Rattus norvegicus
Source: Rat Genome Database disease ontology annotations
Evidence codes: ISO sequence orthology

Genes annotated directly (3):
- Oca2 (OCA2 melanosomal transmembrane protein): ISO from ClinVar PMID:10649493
- Tyr (tyrosinase): ISO from ClinVar PMID:13680365
- Tyrp1 (tyrosinase-related protein 1): ISO from ClinVar

Further genes annotated to more specific terms (8):
Dct Lrmda Mc1r Mitf Slc24a5 Slc45a2 Wdr45 Zdhhc15

Disease: Nonsyndromic Oculocutaneous Albinism
Identifier: DOID:9003119
Parent terms: is a oculocutaneous albinism
Child terms with annotated genes: oculocutaneous albinism type II (3); oculocutaneous albinism type III (1); oculocutaneous albinism type IV (2); oculocutaneous albinism type VII (2); oculocutaneous albinism type VI (1); Oculocutaneous Albinism Type VIII (1); Oculocutaneous Albinism Type I, Temperature-Sensitive (2)
